# MEMBRANE-BOUNDED ORGANELLE

Organism: Homo sapiens
Source: Enrichr library COMPARTMENTS Experimental 2025
Set type: proteins located in a subcellular compartment
Resource: https://compartments.jensenlab.org/Search

Genes (1000):
NANS, GARIN2, GTPBP8, MCM4, CCN2, HNRNPU, PPP4R3A, TIMM9, ZNF821, CELF3, FGFR4, NUDT22, FAM3C, TOR1AIP1, RBM38, MRPS30, HIBADH, ZFR2, ARFIP1, CANX, NOP2, HBP1, TREM2, WIPF2, IRF2,
MTA1, SMAD3, BLOC1S6, ZNF687, FAF2, MYBL2, METTL14, SRRM2, SCAMP2, CHAMP1, ARFGAP1, ADPRS, ARHGAP28, SMC5, MORC3, NUP50, RSU1, NR5A2, KHDRBS1, SETDB1, LRRC14, RFX7, KASH5, MTA2, COX5B,
RBM27, HIP1, VPS26A, TNRC18, ETV4, APBB2, DCAF5, BRCA2, CPLANE2, PES1, FBXL4, PSMD7, MORC4, AKAP9, VPS26C, ABL1, UBR2, VPS37A, DHX9, LFNG, UBA1, PKNOX1, NPY, PCNA, DDX42,
MEIS1, RBM33, ILF2, TAF11, ICE2, WDHD1, TMF1, DNAI1, DDX56, MITD1, BAG4, COA3, ZNF3, RPL12, CSTF1, SHROOM1, AKAP4, NACC1, ANAPC2, ZNF695, EPG5, KNOP1, TBC1D22B, CD63, SIM2,
CLTA, CRYBG2, TP53, GNL3, LRRC23, CEBPE, PAK1IP1, WRNIP1, PPP1R13B, ZSCAN20, XRCC1, ZNF507, NELFCD, USO1, VTI1B, PLCH1, MCM6, ZNF609, INTS6, SARNP, DDX17, NUP153, CDC27, FLYWCH1, RBM10,
ZDBF2, PEX14, METTL16, FIP1L1, CD83, SFXN4, LRRC41, NOP16, ARID1A, COPE, RFC4, CREBBP, CARD8, WBP11, UTP6, DNMT3A, PHF20L1, SETD1B, RFC5, COASY, KCNQ2, CSTF2, ELOVL5, RFC2, FKBP4,
CIC, GPATCH4, IWS1, CUL4B, BLZF1, GADL1, EFNB2, MIPEP, IRF2BPL, SERTAD4, KIF1C, GFRA2, RESF1, HIBCH, GDNF, ADNP, ETHE1, MCRS1, UBTF, PITRM1, SLC9A7, FUT4, TCEANC, VWA5B1, SLC6A14,
IARS2, RALY, ZNF76, ACBD5, AKAP1, PFKFB3, TMOD2, SMARCB1, MRPL45, CELF1, ITGAE, PLK4, SPATA31F1, PSMB2, NPM1, UQCRQ, RPS6KA6, SGTA, IRF2BP1, TMA16, CCDC181, FKBP5, CWC22, VCF2, ZC3H4,
TGOLN2, IFI16, FNDC1, CMTM2, CARD19, RBFOX2, DAND5, MAMDC4, GPRC5A, PRPF4, MDH2, TTC27, EXOSC9, EWSR1, DUT, SCAF4, COL5A1, STX16, HDHD2, USF3, CGRRF1, SAAL1, EP300, SETD1A, TRAPPC14,
FBXO44, BCORL1, MGMT, EML3, PCM1, SART1, MRPL41, TARBP1, TARDBP, MEPCE, NOLC1, ATF7IP, ELMOD1, CCDC59, POLR2F, NIPSNAP2, CBX5, ZNF574, HDGF, METTL17, CALCOCO2, POLR3E, U2AF2, ZBTB2, KCNG1,
SHISA2, NTAQ1, ZNF655, P4HA1, INTS12, RALGPS2, BCAP31, SHMT2, FCER2, MRTFB, SLTM, TTC19, COG7, H2AC4, SCG2, PALB2, RPS6KB1, TSLIG3A, ODF2L, PUSL1, PCK2, RARB, NOP58, EZHIP, THOC1,
GMEB1, SYMPK, ZFPL1, SDF4, BICRA, BPNT1, GALNT2, GINM1, CRBN, ODAD3, MEF2D, NDE1, GFOD2, CAAP1, FRS3, TADA2B, HDAC2, CYB5R3, S100A4, GOLGB1, GLYAT, NSDHL, NOC2L, ADAM19, PICALM,
CCNL1, ZNF800, APOOL, TCIRG1, OXR1, EXOC4, NUMA1, TOX2, CHTOP, ELOF1, NPAT, NDUFAF2, BTNL8, LRRC71, DDX18, API5, FAHD1, GARIN5A, TELO2, MSRA, PHACTR3, PPP4R2, SRSF7, JPH4, CDC25C,
LDLR, PCDHB11, BRD1, FASTKD4, PMEPA1, ATP5ME, JSRP1, FUS, BZW1, PHB2, SNRPC, SERHL2, ARMCX3, PUF60, GLYR1, CCDC174, STIM2, SNX2, BUB3, BPGM, TBP, TYW2, FBXL12, TMEM144, REC8,
WAPL, GFM2, MEOX1, FOXO3, PPP1R8, ARGLU1, RTN4, ECHS1, HNRNPA0, FUBP1, MAVS, SMARCE1, ITIH1, CCAR1, HNRNPDL, WDR81, ADHFE1, JAKMIP2, SNRPA, YIPF3, MEF2C, LUC7L3, RNASE3, SYAP1, DPY19L4,
GABPB2, THAP4, TSHZ1, URB1, EDA, ICA1L, KGD4, FXYD5, TRIM52, MYO5B, ZMAT2, METAP1D, MALSU1, NLRP10, CDC50A, CDKL5, GOLM2, USP24, GOLGA4, JUN, FGD6, ZCCHC8, H3-4, RAD23B, FAM50A,
HNRNPM, OGDH, HDHD3, NKRF, FOXP3, GTPBP2, CHCHD2, WDR74, ATP5F1B, TBL1XR1, LIMD2, ZNF142, LRPAP1, SUB1, RAD17, IDH3A, CDX2, REXO1, PSMD6, HDHD5, MKI67, LPCAT2, CHCHD3, UCKL1, MTIF2,
INTS4, CPSF6, TCF20, ATRX, GPR132, KNL1, GOLGA1, PTCD3, FRMD6, GRSF1, FBXW11, PRCC, SMCR8, ESS2, CREB1, HIVEP3, TESK2, VEZF1, BCL9L, FBXO38, BYSL, ADGB, PPIL4, DDX41, ATG2B,
CCDC86, DDX5, TPD52, KAT6A, TFAM, SP3, RAB11FIP1, HS6ST2, BPTF, TCF7L1, MAX, ANKRD2, LTV1, EIF4ENIF1, ZNF584, SF3B2, ARMC10, INHBE, PBX1, POGLUT2, RBM26, ZC3H18, SCML1, KRI1, WDR27,
ARHGEF25, POLN, ZFHX3, GRPEL1, ALDH6A1, POLR3B, TSPAN18, SORBS2, FMNL3, PROSER3, POMP, SCAF11, SLC35F4, ALDH16A1, TMEM87A, JRKL, USP22, VAPB, DNTTIP2, COG5, FOSL2, ANAPC11, ZNF830, CYP51A1, MPHOSPH10,
RACGAP1, SLC25A31, GNAS, ZNF644, PTPRH, QRICH1, PPP4R3B, MAML1, LRRC59, RARS1, MUS81, MASP2, RCAN2, CCDC137, LMX1A, NR3C1, MICOS10, PLD5, KCTD20, ZNF317, SLITRK3, SYNE2, ATP5IF1, STAC3, PDIA3,
BSDC1, UHRF2, DDX1, SF3A1, MTDH, RAD9A, CELF2, GRN, RNASE12, CCDC136, SOAT1, ZBTB11, ACAD9, SYCP2L, SP2, TNFAIP8, GBP5, RAB29, SERTAD2, ZCCHC7, TRMT44, TAF15, ZNF326, ETFA, COPS3,
LMNB1, PLPP4, HDGFL2, GOLM1, KHSRP, MCPH1, CCDC47, SFTPA2, CDHR3, NUP54, GOLGA2, PLIN1, SFXN1, NOL10, SLC1A5, KIF4B, TNFAIP1, HDAC6, CTSA, POLM, USP35, CEP63, ATP6V1E1, TOMM70, AKAP8L,
CCNT1, ZSCAN1, FOXP1, DMXL1, SLC26A2, RNF157, PYURF, CCAR2, PPP1R21, RASGRF1, MRPS9, SLC25A13, SUN2, SH3RF2, KCTD18, SCAF8, RBM48, NSMCE4A, ACAA1, ABCD3, TAF1, RPS6KA2, ETFB, CD2, NDUFB6,
RPS6KA5, SON, DYRK4, ZNF266, ALPK2, PPM1K, ADCY8, FTSJ3, CWC25, RFK, SIK3, CAVIN1, ESF1, RBBP6, PILRB, YLPM1, TUFM, PPIL2, RBM8A, ZNF544, FBXO32, SUGP1, GOLGA8B, GOPC, RCC1,
EMD, NASP, KDF1, TPR, CASP1, RNF169, DCAF11, BRF2, EYA3, TRAP1, HADHA, P4HB, ZNF280A, ARHGEF40, PHF3, ERCC5, RIMKLA, RGS3, RRM2B, MCM7, SRRM1, SUPT5H, TJAP1, GAD1, MRPL30,
ACTL6B, PRPF40A, PQBP1, FMR1NB, PMM1, NIFK, WTAP, NCOR1, KIAA0586, KRR1, PDE8A, TPGS2, GSDMC, XPO5, FAAP24, GPATCH1, RRBP1, GORASP2, AMPD3, BOC, MRE11, MRPS22, ZMYM3, PTPDC1, BCLAF1,
CTBP1, CWC27, COX20, PSMD4, TNKS, UBE3D, PWWP2B, TKT, PIP4K2C, PDZD2, GIGYF1, ARHGEF10, PSIP1, SOX9, SYNJ2, GOLIM4, TEFM, TIPRL, SNRPA1, CTDP1, POLR3C, RSL1D1, DDIT3, BRD4, CBLL1,
PTBP1, RGN, CCDC12, SLX9, SAMD15, SLC67A2, JUND, MSL1, POLDIP3, SPACA9, JAG2, SRSF11, PRPF19, P4HA2, CDC45, HSD17B4, RNF208, HSPD1, MAN1A2, LCORL, TNPO3, CLPP, HINT2, CITED2, GRPEL2,
MTFR1L, GNL2, LYST, FYN, PCMTD1, TET2, EPS8, ARFGAP2, TICRR, WRN, ZNF470, TRIM3, LPCAT1, PPHLN1, HDAC9, POLR2A, TAF5, COX6B1, SKAP2, PDHX, TSTD1, CALHM3, HEXIM1, RECQL, RAD51,
ZNF837, GPKOW, CFAP410, CCN3, CLPX, TFRC, MAPK11, TMEM181, SPAG7, HNRNPK, BARX2, CTSZ, WDTC1, CPVL, DDX24, ANKRD40, POLR1G, PDCD11, GLI1, NUCB2, CPOX, NKTR, IP6K1, GATAD2A, SF3A3,
GLG1, IFRD2, HADH, NOM1, ASXL2, TIMMDC1, SBNO1, YAF2, ZSCAN21, FADD, IDH3B, CACTIN, H3C7, LSM14B, KDM6B, WWTR1, RSBN1L, NAALAD2, KTN1, GTF3C6, SUGP2, MARVELD3, TRIM28, UBXN7, MSH6,
MIER1, SNRNP27, SECISBP2L, CAV2, ERAP2, TOMM22, MKX, BBS7, SRSF6, HNRNPUL1, CDCA2, CALB1, FDX1, ZFTRAF1, THRAP3, TMPO, HSP90B1, TECR, PM20D1, SMARCC2, LRPPRC, SEC24C, IBTK, HNRNPR, CRTC2,
NOP56, RGMA, OBSCN, NOL8, HSF4, CFAP97, DRAM2, VHL, QKI, TOMM20, PDXDC1, PPIG, POLR1F, VPS13A, ACBD3, GTF2I, EPHA6, RAMAC, HSDL2, GARNL3, NELFA, HFM1, MOK, ACADM, ALDOB,
ZC3H14, SF3B6, CITED4, FBXO34, KIF20B, STC2, ACD, SEC14L5, HDAC1, TFG, PGC, FAM9B, CAPN14, PPM1G, RBM12, SUPT20H, KIF4A, GPX7, CLOCK, SRRT, PROX1, PELP1, ZNF638, DNAJB6, RBBP7,
WDR46, PTPN1, RBM15B, ZNF148, NUP188, DDX50, INTS8, HSPA9, XRCC5, UBA3, RAI1, SMTN, HELQ, IDH3G, ANLN, USF1, DNAJC9, CLCC1, RARG, HNRNPC, NDUFV3, SPOPL, SFXN3, AGPS, BICRAL,
SLC38A10, RSL24D1, CENPQ, USP36, COX17, KLHL38, STIM1, PHF20, AP2B1, RANBP6, TMEM98, RNF2, U2AF1, ZNF862, MCMBP, LBR, CS, MMP1, IMMT, PAPOLA, RBM6, ACY1, SURF2, SNX1, NEURL1B,
LHFPL6, PTPMT1, LIFR, RBM25, SSBP1, NME7, AKAP8, EIF4H, MORF4L1, COL14A1, GCC1, CCDC146, SUCLA2, NME6, RRP1B, TBL3, TOMM40, RFXANK, HGS, RPUSD3, NUP35, TMEM94, POGZ, NSMAF, BMS1,
TACO1, PARN, TCOF1, BAD, SEC23IP, GORASP1, CHD1L, CALU, RBM5, SFPQ, SETMAR, TAB1, UBE4A, DPF2, SCRN2, RAD21, TDRD3, POLR2I, ZNF789, TM2D1, DCXR, SMARCC1, BARHL2, SAFB, OXA1L,
NSFL1C, BPIFB2, OCIAD2, RANBP3, CHST12, GABPA, FAM135B, SNW1, MLF2, KIF20A, TTF1, EBNA1BP2, NCBP2, NONO, VAPA, MCM3, SLC30A6, SIN3A, AXIN1, PDS5B, TMEM165, PDS5A, SETD5, GTPBP4, CSE1L
